microRNA set: GO0002437 inflammatory response to antigenic stimulus
Species: Rattus norvegicus
Database: miEAA, miRWalk GO mature

microRNAs (1):
rno-miR-34a-5p
